Organism: Homo sapiens
Source: miEAA, miRTarBase mature

microRNAs (1):
- hsa-miR-335-5p

microRNA set: SNX32
